OVOL3 (ovo like zinc finger 3)
Homo sapiens, ChEA3 tissue library, brain

Content: genes co-expressed with the factor in samples of this tissue

Co-expressed genes (300):
LCE1A IRX1P1 KDM4E H2AC9P PTP4A1P1 RP4-717M23.2 TTC39DP SEPTIN14P8 CCND3P1 AC098592.6 TRGV5 SDCBPP1 RP11-27I1.6 TRGV8 TRGV5P RP11-407P15.1 RP11-266L9.3 AC092570.4 CTF2P SLC25A14P1 TRGV1 ZNF778 NIFKP8 RP11-33I11.3 FNDC3CP
TRGV3 SMCO2 AC005105.2 BNIP3P20 SNX18P12 AC016772.4 RPL7P42 STIL KLHL10 COX8C TUBA3E RP11-708L7.7 KRT18P27 BNIP3P15 RP11-122L4.2 RP11-361M10.3 H1-12P RP1-128M12.3 PDCL2 RP11-1110J8.1 EIF5A2P1 RP11-178C3.6 USP9YP21 SLC39A2 FNDC8
BTBD10P2 UBA52P8 GAGE12E MPZL3 ARRDC3 RP4-603I14.3 RPL7L1P12 CLDN18 TRIM64DP PIN1P1 NLRP2B MTND5P26 RP11-381O7.3 SPA17P1 PTH2 OR2H5P HSPA8P15 RP11-744K17.8 ENTHD1 RPL5P23 FCRL6 OXGR1 RP11-577H5.1 RP11-432M8.19 RPS20P33
PPIAP30 NPM1P19 SPANXA1 SPANXA2 AC007016.3 RP11-129H15.1 STPG2 STAB2 XBP1P1 BNIP3P10 CKS2 TRIM64 HARBI1 MOB1A ZNF840P CCNHP1 ZNF849P MIDEAS RPL36AP15 AC003989.3 SOX30 DHX32 RP11-138C24.2 TRIM64B ZNF492
RP11-180P8.4 AOX3P BLK DCAF8L1 RPL23AP72 AK3P5 TUBB8P4 HROB CTB-20D2.1 RP11-638I2.10 FNDC7 CNGA4 SRP72P2 BARD1 AC073264.6 SPANXN5 AC073415.2 CFAP141 MTND2P32 ACTBP12 RP11-368M16.6 F10 RP13-672B3.2 BANF1P1 SPANXN1
NEK5 BNIP3P24 HBP1 SPDYE12 NEK2 TSSK4 RBMX2P3 RPL21P32 H3-3B WDR75 ATOH7 AHSG CCDC92B POLR2D RBM7 RP11-341D18.2 CTD-2228K2.2 TMCO5B RP11-392A14.9 POGLUT1 AC016894.1 FBXL21P KIF23 TMEM209 RP11-613C6.4
NPW CLDN2 NCAPD2 HMGB1P19 RP11-1223D19.1 SPMIP11 KIF20A BNIP3P17 ORC1 ENPP3 MIER1 ATG4C SELENBP1 METAP1 WDCP RP11-271C24.3 RP11-417L14.1 OXNAD1 PJVK ARHGAP30 TGIF2-RAB5IF EGR1 ARFIP1 TOB1 RP11-18B3.3
DCUN1D4 ACTN3 CKAP2 FRMD7 HMGN1P28 RPS11P6 CZIB PDE6B EFL1P1 ZMYM5 CDC20 ZNF331 RP11-697H9.5 DNAJB7 GSTA9P ZNF792 WNT5B HK3 MFAP2 CPNE3 C17orf100 CLDN10 TUBAP1 UBE2F-SCLY CNNM1
RP11-115C21.4 EIF2AK3 KIF2C OFD1 MRPL40P1 PLG PLK1 BIRC5 SPDYE8 ZNF35 CDC42P1 DPY19L2P4 USP44 B3GAT3P1 EPB41L4A SPDYE20P SMAD4 G2E3 DMRT3 TFDP1 RP11-437B10.1 MPZL2 TRBC2 ANKRD13A MTFR1L
ZNF663P SLC43A1 RP11-29B11.5 ZNF823 RPL10P15 RP11-359H18.2 WDHD1 SLC17A9 PRR13P2 DCLRE1C IL1RAPL1 HNRNPMP1 PAN3 CTD-2192J16.17 TOP2A ICMT TTLL9 RPS15AP36 MAPKAPK3 PMS2 RP11-599B13.8 HNRNPA3P7 COG3 ATP6V1G1P4 CCDC138
RP11-117N2.2 SINHCAF RP11-271K11.5 NEK2P4 AC073063.10 YES1 TMX1 RP11-318C24.1 IFT56 SP4 IFIT1B RP11-332O19.2 EDRF1 RP11-355O1.7 ZBTB35 RPL23AP19 ZFP2 BYSL SPDYE15 NPFFR2 RP5-925F19.1 TFAP2C RP11-539G18.1 FEZF1 PPP1R15B
DNAJC9 TOR1AIP2 TGFBR1 RP11-490H24.5 PAMR1 AC019084.7 RPSA2 LL0XNC01-73E8.1 FAM186B HMGB1P41 RP1-223H12.5 RP11-454P7.3 SPDYE9 IGBP1P4 CYCSP10 RPL32P26 TSTD1 INO80D RP11-16E23.4 TXNDC12 NXF1 CTD-2063L20.1 ZNF121 SHOC1 MSL3B
